GO term: apoptotic mitochondrial changes
Species: Caenorhabditis elegans
Database: Gene Ontology annotations
Description: The morphological and physiological alterations undergone by mitochondria during apoptosis.
Identifier: GO:0008637
Parent terms: is a mitochondrion organization; part of apoptotic process
Child terms with annotated genes: release of cytochrome c from mitochondria (1); mitochondrial fragmentation involved in apoptotic process (1); regulation of mitochondrial membrane permeability involved in apoptotic process (1)
Aspect: biological process
Evidence codes: IBA biological aspect of ancestor; IDA direct assay; IMP mutant phenotype

Genes annotated directly (3):
- hsp-60 (Chaperonin homolog Hsp-60, mitochondrial;Heat shock protein 60): involved in, IBA
- drp-1 (Dynamin-1-like protein drp-1): involved in, IMP PMID:15716954
- egl-1 (Programmed cell death activator egl-1): involved in, IDA PMID:15716954

Further genes annotated to more specific terms (3):
- ced-9 (Apoptosis regulator ced-9)
- dct-1 (NIP3 homolog)
- miro-1 (Mitochondrial Rho GTPase 1)
